GO term: dephosphorylation
Species: Danio rerio
Database: Gene Ontology annotations
Description: The process of removing one or more phosphoric (ester or anhydride) residues from a molecule.
Identifier: GO:0016311
Parent terms: is a phosphate-containing compound metabolic process
Child terms with annotated genes: protein dephosphorylation (2); phospholipid dephosphorylation (45)
Aspect: biological process
Evidence codes: IDA direct assay

Genes annotated directly (1):
- ppm1e (protein phosphatase, Mg2+/Mn2+ dependent, 1E): acts upstream of or within, IDA PMID:17169323

Further genes annotated to more specific terms (47):
bpnt1, bpnt2, dusp29, fig4a, inpp1, inpp5a, inpp5b, inpp5d, inpp5e, inpp5f, inpp5ja, inpp5jb, inpp5ka, inpp5kb, inpp5l, inppl1a, inppl1b, mtmr1a, mtmr2, mtmr3, mtmr4, mtmr7b, mtmr8, ocrl, pip4p1a,
pip4p1b, pip4p2, plpp1a, plpp1b, plpp3, plpp4, plpp6, plppr1, plppr2b, plppr3a, plppr3b, plppr4a, plppr4b, plppr5a, ppm1f, ptena, ptenb, sacm1la, sacm1lb, sgpp1a, sgpp1b, synj1
